# glyoxylate reductase activity

Organism: Danio rerio
Source: Gene Ontology annotations
Aspect: molecular function
Evidence codes: IEA electronic annotation

Catalysis of the reaction: glycolate + NAD(P)+ = glyoxylate + NAD(P)H.

Genes annotated directly (2):
- zgc:136493 (zgc:136493): enables, IEA
- grhprb (glyoxylate and hydroxypyruvate reductase b): enables, IEA

Identifier: GO:0106345
Parent terms: is a oxidoreductase activity, acting on the CH-OH group of donors, NAD or NADP as acceptor
